Gene list: GOBP_ECTODERMAL_CELL_DIFFERENTIATION
Species: Mus musculus
Database: MSigDB 2026.2.Mm, GO biological process
Description: ectodermal cell differentiation
Exact source: GO:0010668

Members (7):
Elf5, Erf, Ets2, Fzd7, Itga6, Pou5f1, Vps52
